Set: MP_ABNORMAL_TIBIALIS_ANTERIOR_WEIGHT
Species: Mus musculus
Database: MSigDB 2026.2.Mm, Mammalian Phenotype Ontology
Description: anomaly in the weight of the muscle of the shin that is responsible for dorsiflexion and inversion of the foot
Exact source: MP:0020166

Members (11):
Apobec2, Gars1, H6pd, Igfbp3, Lncpint, Mmp9, Mtm1, Selenon, Sgcb, Tmem182, Zfp106
